# Cleft lip and/or palate with mucous cysts of lower

Organism: Homo sapiens
Source: Enrichr library Rare Diseases AutoRIF ARCHS4 Predictions
Set type: genes associated with a disease
Resource: https://amp.pharm.mssm.edu/geneshot/

Genes (200):
PIEZO1, UBE3C, ZC3H7B, LAMA5, CANT1, BCAR1, INF2, KHSRP, GANAB, LRP10, KIAA2013, SLC4A2, CNOT12, ZDHHC5, CAPN1, PSMD3, MOGS, CDC42EP1, SH3PXD2A, PTPRK, FAM120A, UBE2Z, ISY1-RAB43, LMNA, MYH9,
ABL1, CLDN1, CHPF, SLC9A1, SERPINH1, LAD1, GPR107, LAMC1, SACK1G, AJUBA, LRP5, TMEM250, NIBAN2, SDC1, STRN4, ARHGEF11, ACTN4, SLC27A4, PLXNA1, RARG, HNRNPUL1, SACK1H, HDGF, HNRNPL, FLII,
PTPN23, ICMT, MYO1B, PDIA4, GALNT2, NECTIN2, SDC4, MYO1C, LASP1, LRRC59, TRIM28, TMEM184B, NUCB1, AKT1S1, CARM1, HYOU1, TAOK2, SEC61A1, RXRA, MICALL1, LSR, ERGIC1, UPF1, RAD23B, CEP170B,
RPS6KA4, PKP3, YAP1, MLEC, ITGB5, ITPR3, FLNB, TRAF7, SPINT1, PRRC2A, NCOR2, BAG6, ARHGAP35, SEC16A, PTPRF, ITPKC, TM9SF3, PVR, KIRREL1, U2AF2, PTK7, SLC7A1, EIF3B, NOMO1, SDF4,
CTNND1, JUP, CLUH, LAMP1, EPHB4, ACTN1, MINK1, PLCB3, MGAT4B, PXN, DSP, SLC39A14, BOK, ARHGEF16, BCL9L, MYOF, RAB11FIP5, CERS2, CAPNS1, KIF1C, PHRF1, WDR1, TFE3, SURF4, NECTIN1,
PTPA, GRINA, GNB2, TPD52L2, NHSL3, SZRD1, PRKCSH, CTNNA1, NELFB, SCRIB, AP3D1, RANGAP1, HDLBP, INPPL1, FBXL19, EIF4G1, KDM5C, GCN1, EPS8L2, FLNA, ATXN7L3, DAG1, ERF, PKM, NOP9,
ARHGEF5, SERINC2, CYFIP1, CDC42BPB, SLC39A7, ESRP2, TJP2, ADAM15, SHB, GATAD2A, SUPT6H, NACC1, GIPC1, AKT1, LARP1, ATRN, SHC1, SLC1A5, CENPB, OSBP, GBF1, PERP, TBC1D9B, PCNX3, LMNB2,
NDST1, NFE2L1, PTBP1, SMG5, APH1A, DVL3, P4HB, TMEM63B, GTF3C1, COL18A1, BLTP2, RRBP1, PLXNB2, LAMB2, CLPTM1, INTS1, VAV2, RAB35, ANKRD52, SLC12A4, SENP3, TRIM29, SNX33, CHPF2, SCAF1
